# GO0060055 angiogenesis involved in wound healing

Organism: Mus musculus
Source: miEAA, miRWalk GO mature

microRNAs (5):
mmu-miR-7b-5p mmu-miR-15a-5p mmu-miR-124-3p mmu-miR-9-5p mmu-miR-758-3p
